Relations of Homo sapiens POLR3C in MSigDB transcription factor motif sets, through Pathway Commons

POLR3C has its expression controlled by ARNT; MYC; POU6F1; RXRB; SREBF1; STAT5A.